Organism: Xenopus laevis
Source: Gene Ontology annotations
Aspect: biological process
Evidence codes: ISS sequence or structural similarity

Genes annotated directly: acts upstream of or within, ISS (8):
- emc1.L (ER membrane protein complex subunit 1 L homeolog)
- emc10.L (ER membrane protein complex subunit 10 L homeolog)
- emc2.L (ER membrane protein complex subunit 2 L homeolog)
- emc2.S (ER membrane protein complex subunit 2 S homeolog)
- emc4.L (ER membrane protein complex subunit 4 L homeolog)
- emc6.S (ER membrane protein complex subunit 6 S homeolog)
- mmgt1.L (membrane magnesium transporter 1 L homeolog)
- mmgt1.S (membrane magnesium transporter 1 S homeolog)

GO term: protein insertion into ER membrane by stop-transfer membrane-anchor sequence
A process of protein insertion into the endoplasmic reticulum (ER) membrane in which stop-transfer membrane-anchor sequences become an ER membrane spanning helix.
Identifier: GO:0045050
Synonyms: protein insertion into endoplasmic reticulum membrane by stop-transfer membrane-anchor sequence; protein insertion into ER membrane, stop-transfer membrane-anchor sequence mediated; protein-endoplasmic reticulum insertion by stop-transfer membrane-anchor sequence; protein-ER insertion by stop-transfer membrane-anchor sequence; stop-transfer membrane-anchor sequence mediated protein insertion into ER membrane
Parent terms: is a protein insertion into ER membrane
